Organism: Homo sapiens
Source: DisGeNET, curated associations
Class: Anatomical Abnormality

Associated genes (10):
- RUNX2 (RUNX family transcription factor 2): score 0.30; CTD; 1 papers
- FGFR2 (fibroblast growth factor receptor 2): score 0.30; CTD; 1 papers
- LRP4 (LDL receptor related protein 4): score 0.30; CTD; 1 papers
- MSX1 (msh homeobox 1): score 0.30; CTD; 1 papers
- PAX6 (paired box 6): score 0.30; CTD; 2 papers
- PITX2 (paired like homeodomain 2): score 0.30; CTD; 1 papers
- TBX3 (T-box transcription factor 3): score 0.30; CTD; 1 papers
- TMCO1 (transmembrane and coiled-coil domains 1): score 0.30; CTD; 1 papers
- ANKH (ANKH inorganic pyrophosphate transport regulator): score 0.30; CTD; 1 papers
- SLC39A13 (solute carrier family 39 member 13): score 0.30; CTD; 2 papers

Disease: Tooth Abnormalities
UMLS: C0040427
